HP_RIGIDITY
Homo sapiens, MSigDB 2026.2.Hs, Human Phenotype Ontology

Rigidity. Continuous involuntary sustained muscle contraction. When an affected muscle is passively stretched, the degree of resistance remains constant regardless of the rate at which the muscle is stretched. This feature helps to distinguish rigidity from muscle spasticity. [https://orcid.org/0000-0002-0736-9199]

Exact source: HP:0002063

Members (237):
PARS2 OPA3 LSM11 PRNP PRKCG NR4A2 IMPDH2 ABCA12 TAF1 MICU1 STUB1 GCDH PLA2G6 KCNH5 POLG TMEM240 FASTKD5 ITM2B RAB3A CELF2 VPS35 AFG3L2 PARK7 CHCHD2 LOXL1
DNM1 DAB1 TREX1 CACNA1A UCHL1 NECAP1 GFAP CP ARSA CRYAB TUBB4A EIF2AK2 RNU7-1 CHMP2B KCNB1 GTF3C3 PANK2 PPP3CA CASK EEF1A2 ATXN2 SZT2 ACTA1 PSAP ATP7B
UQCRC1 YWHAG KCNN2 COASY KCNA4 ADAR DNAJC13 SLC1A2 RNASEH2B SEMA6B GTPBP2 ATL1 GRIN2D UFSP2 RRP12 RNASEH2C VPS13C EXTL3 COX11 ARX PLAA SLC19A3 RANBP2 SNCA FBXO28
EPG5 ASPA SNCAIP LRRK2 TSPOAP1 RHOBTB2 RYR1 ATXN3 PTCD3 SCN3A RNU4ATAC CACNA1B CSF1R HTRA2 ADH1C TWNK GAMT LDHA JAM2 SCN8A PDE8B WDR45 MT-TL2 CMPK2 KCNA2
UBTF RAB32 HCN1 PCDH19 SMPD1 KIF11 CNKSR2 PINK1 KCND3 SLC2A1 FTL SLC38A3 GCH1 FMR1 MT-ATP6 RNASEH2A TOP3A TH MYORG DDHD2 PTRHD1 GABRA2 PIGA POLG2 SPR
ATAD1 DNAJC6 FOXRED1 COQ2 WWOX NUP62 MAPT FGFR1 PEX16 NAXE SCN9A GLRA1 PDGFB REEP2 FBXO7 NUS1 FZR1 HTT NUP54 RRM1 SLC13A5 PTPA ACTL6B GABBR2 SLC30A10
TRAK1 GPHN PDGFRB GABRA5 IFIH1 GLRB MT-TT GABRG2 PNKD SIL1 CHKA XPR1 UBA5 NOTCH2NLC HLA-DQB1 SLC9A6 MME KRAS TK2 FGF12 NAA60 PTS DEPDC5 MYO5A SCN1B
SLC20A2 DHCR24 GPRC5B DALRD3 LNPK ATP13A2 SLC6A3 MECR KCNC2 DDHD1 ATP1A3 DCTN1 SCN2A TBP EIF4G1 MDGA2 CDK19 GBA1 GLB1 CLTC ATP1A2 GJC2 SAMHD1 JPH3 GABRA1
HTRA1 OGDH SLC25A4 GABRB2 CYFIP2 DHDDS GIGYF2 RRM2B CACNA2D1 NTRK2 PRKN RAB39B ATXN8OS FRRS1L SLC6A5 LRRC7 AARS1 FOXG1 ATP6V1A SLC2A3 SYNGAP1 NDUFAF6 BAG3 SCN1A SLC1A3
PACS2 PODXL ATP6AP2 BRAT1 MECP2 AP3B2 CTSD SYNJ1 ATXN8 AQP4 GALC PRRT2
